Compound: ICI-D7288
Species: Homo sapiens
Database: Probes & Drugs

Targets (6):
- CYP1A2 (cytochrome P450 family 1 subfamily A member 2): biochemical pActivity 4.5
- LEF: biochemical pActivity 4.9
- CYP2D6 (cytochrome P450 family 2 subfamily D member 6 (gene/pseudogene)): biochemical pActivity 5.4
- TSHR (thyroid stimulating hormone receptor): biochemical pActivity 4.5
- HCN1 (hyperpolarization activated cyclic nucleotide gated potassium channel 1): cellular pActivity 6.8
- HCN4 (hyperpolarization activated cyclic nucleotide gated potassium channel 4): cellular pActivity 7.5
